Transcription factor: RXRG (retinoid X receptor gamma)
Species: Homo sapiens
Database: ChEA3, ARCHS4 co-expression library
Content: the 300 genes whose expression follows the factor's most closely across public RNA-seq samples

Co-expressed genes (300):
ENO3, MYL11, CACNG1, DHRS7C, APOBEC2, PYGM, PRKAG3, SMTNL2, CASQ1, MYOZ1, GNB3, MYL1, SMPX, TNNI2, MYOT, FITM1, FBP2, TMOD4, PGAM2, UNC45B, DUSP26, CKM, ANKRD23, TNNC2, DUSP13B,
MYLK2, MYBPC2, CACNA1S, SLN, TNNT3, SRL, COX6A2, KLHL38, STAC3, RPL3L, SYPL2, ASB10, MYADML2, SMCO1, SMYD1, ACTA1, SMTNL1, HJV, ACTN2, SGCA, PERM1, ART1, TCAP, TMEM38A, S100A1,
TRIM54, ADSS1, PPP1R3A, ATP2A1, LDB3, ACTN3, RCVRN, AMPD1, MYH2, LRRC39, RBM24, MYOM1, MB, TXLNB, TNNC1, SCN4A, SLC25A4, MYBPC1, KLHL41, DUSP29, JPH2, VGLL2, PPP1R1A, RYR1, ASB2,
CAV3, CKMT2, TNNT1, KLHL40, JPH1, PFKFB1, UCP3, PLPP7, MYF6, TNNI1, FGF6, CALML6, NRAP, PDE6H, INS, MYPN, PFKM, LMOD2, PDLIM3, SEMA6C, KLHL31, NT5C1A, OBSCN, PPP1R3C, MYL3,
CSRP3, CAPN3, FHL3, SHISA4, MYOZ3, PGM1, MYO18B, LRRC14B, COQ8A, SH3BGR, KCNJ12, FBXO40, SPEG, LRRC30, CDHR1, FXYD1, HADH, MSS51, MYH1, IMPG2, TRIM63, AGL, SGCG, CORO6, TMOD1,
CLCN1, ALPK3, ABRA, MYOM2, COX7A1, CMYA5, MYOM3, ASB9, TRDN, EGFLAM, KBTBD13, TTN, ANKRD2, CACNB1, STYXL2, PDC, MUSTN1, TCEA3, SNTA1, LRRC20, RTN2, PDE4DIP, USP13, FHL1, HHATL,
NEB, PKIA, CACNG6, ABCC8, PCSK1, VSX2, TPM2, PCBP4, MYH7, XIRP2, ABLIM2, LRRC2, PEBP4, ABCD1P5, SVIL, SYNPO, IAPP, PTP4A3, ADPRHL1, CBX3P9, SCGN, SYNPO2L, ASB12, PACSIN3, PTPRN,
PHKA1, PRKACG, ENTPD3, HSPB7, CACNA2D1, NRL, IDI2, NMRK2, CASR, ZNF106, MAFA, MIA, AK1, TMEM52, GAD2, GAMT, SGCD, NEUROD4, KCNK16, COL22A1, CTNNA3, AIPL1, ERO1B, GGTLC3, CHRND,
CLIC5, SLC25A12, ACHE, SCG3, TPD52, RRM2P2, G6PC2, INS-IGF2, HRC, HSPB6, BMP5, MLIP, STBD1, CPE, DES, MYL2, GGTLC2, TACC2, KCNJ11, DCAF6, MACROD1, LBX1, RPL7P3, RASA4B, OR10J3,
NEURL1, FTH1P23, CA3, MYOZ2, PPP2R3A, ART3, LRIT1, FNDC5, DDIT4L, FTH1P10, SLC1A7, NKX2-5, FYCO1, PLCD4, DYRK1B, QPCT, KLHL34, CFL2, CICP19, SRPK3, PRPH2, SYNPO2, HSPB8, CAP2, ASB5,
EMC10, BIN1, ABCA4, FABP3, SHISAL2B, PRKAA2, CRX, GPD1L, UBR3, PAM, MITF, CAND2, KBTBD12, DNAJC12, RRAGD, HSPB2, MAPK12, ITGB1BP2, PPARGC1A, CYB5R1, PDX1, YIPF7, ASB15, DHH, DNAJB5,
HSPB3, SLC30A8, FILIP1, MYH6, MYO18A, PLA1A, PTENP1, RORB, XPO4, IP6K3, GYS1, PTCHD3, GRIP2, SCN1B, ZBTB47, ATP5MC1P3, USP2, PLN, SYNM, PFKFB2, OTOR, CPLX3, DMD, RASA4, SSTR4
